# Refractory Anemia

Organism: Rattus norvegicus
Source: Rat Genome Database disease ontology annotations
Evidence codes: ISO sequence orthology

A severe sometimes chronic anemia, usually macrocytic in type, that does not respond to ordinary antianemic therapy.

Genes annotated directly (8):
- Ddx41 (DEAD-box helicase 41): ISO from ClinVar PMID:25741868
- Tcn2 (transcobalamin 2): ISO PMID:1059479
- Tert (telomerase reverse transcriptase): ISO PMID:18426652
- Tnf (tumor necrosis factor): ISO from CTD PMID:10870480
- Hfe (homeostatic iron regulator): ISO PMID:17654685
- Birc5 (baculoviral IAP repeat-containing 5): ISO PMID:18426652
- Ybx1 (Y box binding protein 1): ISO PMID:14604279
- Flt3lg (Fms related receptor tyrosine kinase 3 ligand): ISO PMID:10214861

Shown not to apply (1):
- Hfe : no association, ISO PMID:17654685

Further genes annotated to more specific terms (24):
Tbxas1 Alas2 Trnt1 Hspa9 Sod2 Cfb Tfrc Slc19a2 Slc25a38 Hscb mt-Atp6 Lars2 Gdf15 Tet2 Abcb7 Calr Slc11a2 mt-Co1 C3 Yars2 Glrx5 Arsa Alad Pus1

Identifier: DOID:9000300
Synonyms: Refractory Anemias
Parent terms: is a myelodysplastic syndrome; is a anemia
Child terms with annotated genes: Ghosal hematodiaphyseal syndrome (1); sideroblastic anemia (20); Refractory Anemia with Excess of Blasts (5)
